Organism: Nakaseomyces glabratus CBS 138
Source: Candida Genome Database phenotype annotations

Genes whose perturbation gives this phenotype (4):
- GCN2 (serine/threonine-protein kinase GCN2): null, haploid, classical genetics, abnormal polysome to monosome ratio indicating defective translation PMID:40677213
- IPT1 (inositolphosphotransferase): null, haploid, classical genetics, higher amounts of sphingolipids detected PMID:35887407
- SKN1 (beta-glucan synthesis-associated protein SKN1): null, haploid, classical genetics, higher amounts of sphingolipids detected PMID:35887407
- SUB2 (ATP-dependent RNA helicase SUB2): repressible, haploid, classical genetics, perturbed iron homeostasis PMID:38743788

Phenotype: metabolism and growth: abnormal
Processes relating to metabolism and growth.
